# embryonic eye morphogenesis

Organism: Homo sapiens
Source: Gene Ontology annotations
Aspect: biological process
Evidence codes: IBA biological aspect of ancestor; IEA electronic annotation; IEP expression pattern; ISS sequence or structural similarity

The process occurring in the embryo by which the anatomical structures of the post-embryonic eye are generated and organized.

Genes annotated directly (8):
- FBN2 (fibrillin 2): involved in, IEP PMID:25406291; IEA
- FOXL2 (forkhead box L2): involved in, IEA
- MFAP5 (microfibril associated protein 5): involved in, IBA
- FBN1 (fibrillin 1): involved in, IEP PMID:25406291; IEA
- ALDH1A3 (aldehyde dehydrogenase 1 family member A3): involved in, ISS
- EFEMP1 (EGF-like fibulin extracellular matrix protein 1): involved in, IEP PMID:25406291
- RARG (retinoic acid receptor gamma): involved in, ISS
- MFAP2 (microfibril associated protein 2): involved in, IEP PMID:25406291; IBA

Further genes annotated to more specific terms (17):
- TFAP2A (transcription factor AP-2 alpha)
- TBX2 (T-box transcription factor 2)
- PAX2 (paired box 2)
- KDM2B (lysine demethylase 2B)
- HIPK1 (homeodomain interacting protein kinase 1)
- TH (tyrosine hydroxylase)
- PHACTR4 (phosphatase and actin regulator 4)
- TWIST1 (twist family bHLH transcription factor 1)
- HIPK2 (homeodomain interacting protein kinase 2)
- PROX1 (prospero homeobox 1)
- SOX11 (SRY-box transcription factor 11)
- FOXF2 (forkhead box F2)
- STRA6 (signaling receptor and transporter of retinol STRA6)
- WNT16 (Wnt family member 16)
- SIX3 (SIX homeobox 3)
- FZD5 (frizzled class receptor 5)
- WNT5A (Wnt family member 5A)

Identifier: GO:0048048
Parent terms: is a embryonic organ morphogenesis; is a eye morphogenesis
Child terms with annotated genes: embryonic camera-type eye morphogenesis (17)
